# peptidyl-tyrosine modification (GO:0018212)

Organism: Caenorhabditis elegans
Source: WormEnrichr library Coexpression Predicted GO Biological Process 2018
Set type: genes predicted for the term from their co-expression with genes already linked to it

Genes (200):
aat-3, aex-3, afd-1, ajm-1, alg-1, apa-2, apb-1, apl-1, ark-1, asd-2, ast-1, atf-2, atg-2, atgp-1, B0198.3, bug-1, C56G2.4, cam-1, cbp-1, ccep-290, cdc-25.2, cdh-3, cdh-4, ced-11, ceh-44,
ceh-6, cfi-1, cgef-1, chd-3, che-2, che-3, clec-78, cnt-2, coh-1, col-121, col-165, col-76, col-99, cpt-1, crb-1, csk-1, csnk-1, cst-2, daf-1, daf-19, daf-3, ddr-1, dep-1, dgn-1, dkf-1,
dlg-1, dma-1, dpy-17, dpy-22, dsh-1, dys-1, ebax-1, ebp-1, efn-4, egl-19, egl-27, egl-30, egl-46, epi-1, exc-7, F14B4.1, F26A10.2, F43B10.1, F47G4.4, fmi-1, frm-2, frm-3, fzr-1, gap-2, gck-4,
gei-4, gid-2, gldi-7, gpb-1, grdn-1, hbl-1, hch-1, hda-4, hlb-1, hmp-1, hmr-1, hsp-3, hst-3.2, jac-1, jmjd-3.1, klc-2, kpc-1, lad-2, lam-1, lam-2, lat-1, ldb-1, let-526, let-711, lgl-1,
lin-17, lin-59, lit-1, lrch-1, lrk-1, lrp-2, mab-20, madd-2, magi-1, mapk-15, mel-11, mig-10, mig-15, mig-6, mps-2, mrck-1, mtm-3, myrf-2, nab-1, nsy-1, nurf-1, pac-1, par-1, pat-3, pha-2,
pha-4, plx-1, plx-2, pros-1, ptp-3, ptrn-1, R09E10.5, rbc-1, rhgf-2, rho-1, rin-1, rpm-1, rrc-1, sam-10, sax-3, sax-7, sdn-1, sdpn-1, sea-2, sec-16A.2, set-16, shn-1, slo-1, sma-1, sma-9,
smp-1, snf-1, snx-27, sor-1, spat-3, spc-1, sqt-3, src-1, ssl-1, sup-26, sup-37, syd-1, syd-2, syg-1, syg-2, ten-1, tln-1, toca-1, tol-1, ttx-1, tub-2, twf-2, twk-11, uig-1, unc-115,
unc-16, unc-26, unc-3, unc-33, unc-34, unc-40, unc-44, unc-5, unc-53, unc-6, unc-70, unc-73, unc-83, unc-84, vab-1, vab-10, vab-3, vav-1, vps-50, wnk-1, Y67D8C.9, zag-1, zfh-2, zfp-1, zoo-1
